Organism: Homo sapiens
Source: Enrichr library PheWeb 2019
Set type: genes mapped to variants associated with a trait
Resource: http://pheweb.sph.umich.edu/

Genes (24):
- AGBL2 (AGBL carboxypeptidase 2)
- CSTPP1 (centriolar satellite-associated tubulin polyglutamylase complex regulator 1)
- DNAH11 (dynein axonemal heavy chain 11)
- EGFR (epidermal growth factor receptor)
- EPX (eosinophil peroxidase)
- FAM78B (family with sequence similarity 78 member B)
- HDAC2 (histone deacetylase 2)
- KLF6 (KLF transcription factor 6)
- LANCL2 (LanC like glutathione S-transferase 2)
- MIR3667HG (MIR3667 host gene)
- MYBPC3 (myosin binding protein C3)
- NDN (necdin, MAGE family member)
- NPAS3 (neuronal PAS domain protein 3)
- NUP160 (nucleoporin 160)
- RP11-307N16.6
- RP11-389E17.1
- RTEL1 (regulator of telomere elongation helicase 1)
- RTEL1-TNFRSF6B (RTEL1-TNFRSF6B readthrough (NMD candidate))
- SIPA1L1 (signal induced proliferation associated 1 like 1)
- SLC26A7 (solute carrier family 26 member 7)
- SPATA13 (spermatogenesis associated 13)
- TRPM3 (transient receptor potential cation channel subfamily M member 3)
- VOPP1 (VOPP1 WW domain binding protein)
- ZNF354C (zinc finger protein 354C)

Gene set: Ulcer of esophagus
